Organism: Bos taurus
Source: Gene Ontology annotations
Aspect: molecular function
Evidence codes: IBA biological aspect of ancestor; IEA electronic annotation

Genes annotated directly (1):
- B3GALT6 (beta-1,3-galactosyltransferase 6): enables, IEA; IBA

GO term: galactosylxylosylprotein 3-beta-galactosyltransferase activity
Catalysis of the reaction: 4-beta-D-galactosyl-O-beta-D-xylosylprotein + UDP-galactose = 3-beta-D-galactosyl-4-beta-D-galactosyl-O-beta-D-xylosylprotein + UDP.
Identifier: GO:0047220
Parent terms: is a UDP-galactosyltransferase activity; is a catalytic activity, acting on a glycoprotein
